IGROV1 OVARY
Homo sapiens, Enrichr library Cancer Cell Line Encyclopedia

Set type: genes highly expressed in a cancer cell line relative to other lines
Resource: https://portals.broadinstitute.org/ccle/home

Genes (113):
ABHD12B, ACE2, ADAMTS9, ADORA1, ANK1, AP2A2, AQP1, B3GALT1, BARX1, C6, CATSPERD, CCDC198, CCR10, CD2AP, CDH5, CDKL5, CFAP47, CLDN16, CLEC2L, CLTRN, CLUL1, CORO6, CSH1, CTTNBP2, CXCL14,
CYP2C18, CYP2C9, CYP8B1, DCAF12L1, DGCR11, DLG2, DLX5, DLX6, ELOVL3, ERBB4, FBXO8, FGF18, FOLR1, FOXJ1, GPRC5B, H1-1, HAPLN3, HEXIM2, KAAG1, KCNC4, KCNJ16, KRT24, KRT25, LEFTY1, LGI2,
LHX1, LIN28A, LINC00472, LOC100131138, LOC100288413, LOC100506071, LOC100507540, LOC145837, LPAR3, MAPK8IP1, MSH4, MTA2, NOS1, NYX, OIT3, PARD6B, PAX8, PGM5, PHEX, PHYHD1, PICSAR, PLCL1, PNOC, POU3F3, POU5F1P3,
POU5F1P4, PPEF2, PRDM6, PRODH, PRRX2, PTH1R, PTPRJ, RASGEF1A, RASL11B, RXFP1, S100G, SCGB1D2, SCGB2A1, SCIN, SCN7A, SEMA3D, SERPINA5, SHISA3, SLC12A3, SLC22A2, SLC34A2, SLC3A1, SLC60A2, SLC8A1, SOD3,
SOX17, SOX3, SPON1, SPTBN2, TLN2, TMEM178A, TNNC1, TOGARAM2, TRPC6, ULBP3, VARS2, WDR91, WNT7A
